amyotrophic lateral sclerosis type 23
Xenopus laevis, Alliance of Genome Resources disease annotations

An amyotrophic lateral sclerosis that has material basis in heterozygous mutation in the ANXA11 gene on chromosome 10q22.

Identifier: DOID:0080225
Synonyms: ALS23; amyotrophic lateral sclerosis 23
Parent terms: is a amyotrophic lateral sclerosis
Evidence codes: IEA electronic annotation

Associated genes (2):
- anxa11.L (annexin A11 L homeolog): implicated via orthology, IEA based on ANXA11 (Hsa)
- anxa11.S (annexin A11 S homeolog): implicated via orthology, IEA based on ANXA11 (Hsa)
